Gene set: Intramucosal Adenocarcinoma
Species: Homo sapiens
Database: Harmonizome dataset DisGeNET Gene-Disease Associations
Link: https://www.disgenet.org/browser/0/1/0/C2987120
Set type: disease
Association: gene-disease associations curated from genetic association studies
Measurement: genetic association by data aggregation from genome-wide association and other genetic association studies

Genes (14):
BRAF, CDX2, EGFR, ERBB2, F2R, KRAS, MARK2, MGMT, MUC2, MUC5AC, MUC6, NR1I2, SLC52A2, TXLNA
